broad long bones
Homo sapiens, Harmonizome dataset HPO Gene-Disease Associations

Increased cross-section (diameter) of the long bones. Note that widening may primarily affect specific regions of long bones (e.g., diaphysis or metaphysis), but this should be coded separately. (Human Phenotype Ontology, HP_0005622)

Link: http://compbio.charite.de/hpoweb/showterm?id=HP:0005622
Set type: phenotype
Association: gene-phenotype associations by mapping disease genes to disease phenotypes
Measurement: association by data aggregation

Genes (41):
FLNA, COL2A1, ROR2, ACAN, FGFR1, NOG, G6PC3, GJA1, XYLT1, SUMF1, SNIP1, HOXD13, FBN1, COL11A1, FLNB, USP9X, COL1A1, MED12, CREBBP, B3GALT6, COL1A2, WDR19, RBM8A, NPR2, SHOX,
DDR2, SALL1, GPC6, RAB33B, B3GAT3, WNT5A, GLI3, EZH2, MEGF8, COL10A1, IFT122, ADAMTS10, FGFR2, KIF22, EP300, GPC3
